Organism: Mus musculus
Source: Alliance of Genome Resources disease annotations
Evidence codes: IEA electronic annotation

Associated genes (6):
- Cd86 (CD86 antigen): marker via orthology, IEA based on Cd86 (Rno)
- Hcn1 (hyperpolarization activated cyclic nucleotide gated potassium channel 1): marker via orthology, IEA based on Hcn1 (Rno)
- Hcn2 (hyperpolarization-activated, cyclic nucleotide-gated K+ 2): marker via orthology, IEA based on Hcn2 (Rno)
- Hcn3 (hyperpolarization-activated, cyclic nucleotide-gated K+ 3): marker via orthology, IEA based on Hcn3 (Rno)
- Optn (optineurin): marker via orthology, IEA based on Optn (Rno)
- S100b (S100 protein, beta polypeptide, neural): marker via orthology, IEA based on S100b (Rno)

Further genes annotated to more specific terms (4):
Dspp, Tlr4, Il1r1, Ifng

Disease: dental pulp disease
A tooth disease located in dental pulp.
Identifier: DOID:5330
Synonyms: dental pulp diseases; dental pulp disorder; disorder of pulp of tooth; pulp disorder
Parent terms: is a tooth disease; is a connective tissue disease
Child terms with annotated genes: pulpitis (3); dental pulp calcification (1)
